Organism: Arabidopsis thaliana
Source: miEAA, GO Annotations indirect mature

microRNAs (1):
- ath-miR397a

microRNA set: primary root development (GO:0080022)
